Disease: Dravet syndrome
Species: Homo sapiens
Database: Alliance of Genome Resources disease annotations
Description: A developmental and epileptic encephalopathy characterized by onset of seizures that are usually refractory to treatment in the first year of life after normal early development and impaired psychomoter development starting around the second year of life that has material basis in heterozygous mutation in the SCN1A gene on chromosome 2q24.
Identifier: DOID:0080422
Synonyms: DEE6; DEE6A; developmental and epileptic encephalopathy 6; developmental and epileptic encephalopathy 6A; Dravet syndromes; early infantile epileptic encephalopathy 6
Parent terms: is a infancy electroclinical syndrome; is a early infantile epileptic encephalopathy; is a autosomal dominant disease; is a developmental and epileptic encephalopathy; is a Myoclonic Epilepsies
Evidence codes: IAGP association of genotype and phenotype; IEA electronic annotation

Associated genes (11):
- CACNA1A (calcium voltage-gated channel subunit alpha1 A): implicated via orthology, IEA based on cacna1aa (Dre)
- SCN10A (sodium voltage-gated channel alpha subunit 10): implicated via orthology, IEA based on para (Dme)
- SCN11A (sodium voltage-gated channel alpha subunit 11): implicated via orthology, IEA based on para (Dme)
- SCN1A (sodium voltage-gated channel alpha subunit 1): implicated via orthology, IEA based on Scn1a (Mmu), para (Dme), scn1laa (Dre), scn1lab (Dre) | implicated, IAGP
- SCN2A (sodium voltage-gated channel alpha subunit 2): implicated via orthology, IEA based on para (Dme), scn1lab (Dre)
- SCN3A (sodium voltage-gated channel alpha subunit 3): implicated via orthology, IEA based on para (Dme), scn1lab (Dre)
- SCN4A (sodium voltage-gated channel alpha subunit 4): implicated via orthology, IEA based on para (Dme)
- SCN5A (sodium voltage-gated channel alpha subunit 5): implicated via orthology, IEA based on para (Dme)
- SCN7A (sodium voltage-gated channel alpha subunit 7): implicated via orthology, IEA based on para (Dme), scn1laa (Dre)
- SCN8A (sodium voltage-gated channel alpha subunit 8): implicated via orthology, IEA based on para (Dme)
- SCN9A (sodium voltage-gated channel alpha subunit 9): implicated via orthology, IEA based on para (Dme)
